Organism: Homo sapiens
Source: singleCellBase
Tissue: Blood

Markers, PMID 31270458 (1):
ELANE

Cell type: M_d1, Blood
Papers: Somatic mutations and cell identity linked by Genotyping of Transcriptomes
